Organism: Homo sapiens
Source: miEAA, NPInter precursor

microRNAs (1):
- hsa-mir-320a

microRNA set: SH3GL1
